Cell type: Mural cell, Brain
Species: Mus musculus
Database: CellMarker 2.0
Papers: Detecting Activated Cell Populations Using Single-Cell RNA-Seq. Neuron 2017 (PMID 29024657) | Reducing Hypermuscularization of the Transitional Segment Between Arterioles and Capillaries Protects Against Spontaneous Intracerebral Hemorrhage. Circulation 2020 (PMID 32183562) | Single-Cell Transcriptomic Analyses of the Developing Meninges Reveal Meningeal Fibroblast Diversity and Function. Developmental cell 2020 (PMID 32634398) | Giotto: a toolbox for integrative analysis and visualization of spatial expression data. Genome biology 2021 (PMID 33685491) | APOΕ4 lowers energy expenditure in females and impairs glucose oxidation by increasing flux through aerobic glycolysis. Molecular neurodegeneration 2021 (PMID 34488832) | Culture shock: microglial heterogeneity, activation, and disrupted single-cell microglial networks in vitro. Molecular neurodegeneration 2022 (PMID 35346293)
Tissue: Brain
Condition: normal

Marker genes (59):
- Abcc9 (ATP-binding cassette, sub-family C member 9): experiment (PMID 32634398)
- Acta2 (actin alpha 2, smooth muscle, aorta): experiment (PMID 35346293); single-cell sequencing (PMID 29024657)
- Anpep (alanyl aminopeptidase, membrane): experiment (PMID 32183562)
- Arhgap29 (Rho GTPase activating protein 29): single-cell sequencing (PMID 29024657)
- Aspn (asporin): single-cell sequencing (PMID 29024657)
- Bgn (biglycan): single-cell sequencing (PMID 29024657)
- Cald1 (caldesmon 1): single-cell sequencing (PMID 29024657)
- Carmn (cardiac mesoderm enhancer-associated non-coding RNA): reported as Mir143hg; single-cell sequencing (PMID 29024657)
- Cldn5 (claudin 5): experiment (PMID 32634398)
- Colec12 (collectin sub-family member 12): single-cell sequencing (PMID 29024657)
- Coxfa4l2 (cytochrome c oxidase associated subunit FA4L2): single-cell sequencing (PMID 29024657)
- Cp (ceruloplasmin): single-cell sequencing (PMID 29024657)
- Crip1 (cysteine-rich protein 1): single-cell sequencing (PMID 29024657)
- Ecm2 (extracellular matrix protein 2, female organ and adipocyte specific): single-cell sequencing (PMID 29024657)
- Filip1l (filamin A interacting protein 1-like): single-cell sequencing (PMID 29024657)
- Gja4 (gap junction protein, alpha 4): single-cell sequencing (PMID 29024657)
- Gjc1 (gap junction protein, gamma 1): single-cell sequencing (PMID 29024657)
- Gm13861 (predicted gene 13861): single-cell sequencing (PMID 29024657)
- Higd1b (HIG1 domain family, member 1B): single-cell sequencing (PMID 29024657)
- Hspb1 (heat shock protein family B (small) member 1): single-cell sequencing (PMID 29024657)
- Ifitm1 (interferon induced transmembrane protein 1): single-cell sequencing (PMID 29024657)
- Ifitm2 (interferon induced transmembrane protein 2): single-cell sequencing (PMID 29024657)
- Ifitm3 (interferon induced transmembrane protein 3): single-cell sequencing (PMID 29024657)
- Igf2 (insulin-like growth factor 2): single-cell sequencing (PMID 29024657)
- Igfbp7 (insulin-like growth factor binding protein 7): single-cell sequencing (PMID 29024657)
- Kcnj8 (potassium inwardly-rectifying channel, subfamily J, member 8): single-cell sequencing (PMID 29024657)
- Kdr (kinase insert domain protein receptor): experiment (PMID 32634398)
- Lmod1 (leiomodin 1 (smooth muscle)): single-cell sequencing (PMID 29024657)
- Map3k7cl (Map3k7 C-terminal like): single-cell sequencing (PMID 29024657)
- Mgp (matrix Gla protein): single-cell sequencing (PMID 29024657)
- Myh11 (myosin, heavy polypeptide 11, smooth muscle): experiment (PMID 32183562)
- Myl9 (myosin, light polypeptide 9, regulatory): single-cell sequencing (PMID 29024657)
- Mylk (myosin, light polypeptide kinase): single-cell sequencing (PMID 29024657)
- Myo1b (myosin IB): single-cell sequencing (PMID 29024657)
- Nbl1 (NBL1, DAN family BMP antagonist): single-cell sequencing (PMID 29024657)
- P2ry14 (purinergic receptor P2Y, G-protein coupled, 14): single-cell sequencing (PMID 29024657)
- Pcolce (procollagen C-endopeptidase enhancer protein): single-cell sequencing (PMID 29024657)
- PDGFR-β: experiment (PMID 32183562)
- Pdgfrb (platelet derived growth factor receptor, beta polypeptide): single-cell sequencing (PMID 29024657)
- Pecam1 (platelet/endothelial cell adhesion molecule 1): reported as Pecam; experiment (PMID 32634398)
- Perp (PERP, TP53 apoptosis effector): single-cell sequencing (PMID 29024657)
- Phldb2 (pleckstrin homology like domain, family B, member 2): single-cell sequencing (PMID 29024657)
- Pln (phospholamban): single-cell sequencing (PMID 29024657)
- Rbpms (RNA binding protein gene with multiple splicing): single-cell sequencing (PMID 29024657)
- Rgs4 (regulator of G-protein signaling 4): single-cell sequencing (PMID 29024657)
- Rgs5 (regulator of G-protein signaling 5): single-cell sequencing (PMID 29024657)
- S1pr3 (sphingosine-1-phosphate receptor 3): single-cell sequencing (PMID 29024657)
- Serping1 (serine (or cysteine) peptidase inhibitor, clade G, member 1): single-cell sequencing (PMID 29024657)
- Slc19a1 (solute carrier family 19 (folate transporter), member 1): single-cell sequencing (PMID 29024657)
- Slc38a11 (solute carrier family 38, member 11): single-cell sequencing (PMID 29024657)
- Slc6a20a (solute carrier family 6 (neurotransmitter transporter), member 20A): single-cell sequencing (PMID 29024657)
- Smc3 (structural maintenance of chromosomes 3): reported as Cspg6; experiment (PMID 32634398)
- Tagln (transgelin): experiment (PMID 32634398, 35346293); single-cell sequencing (PMID 29024657)
- Tm4sf1 (transmembrane 4 superfamily member 1): single-cell sequencing (PMID 29024657)
- Tpm2 (tropomyosin 2, beta): single-cell sequencing (PMID 29024657)
- Vcan (versican): reported as NG2; experiment (PMID 32183562)
- Vtn (vitronectin): experiment (PMID 33685491, 34488832); single-cell sequencing (PMID 29024657)
- Zic1 (zinc finger protein of the cerebellum 1): single-cell sequencing (PMID 29024657)
- α-SMA: experiment (PMID 32183562)
